# CUEDC1

Organism: Homo sapiens
Source: Enrichr library BioPlex 2017
Set type: proteins that physically interact with the named protein or belong to its complex
Resource: http://bioplex.hms.harvard.edu/

Genes (17):
NFKBIA, TRIM5, OIP5, TMEM51, ARRDC1, ENTREP3, LDLRAD4, ARRDC3, MYO6, MRPL38, DUSP22, TOM1L2, TMEM92, TMEM52B, ZNF114, RPL15, ENTREP1
